plasmacytoid dendritic cell activation (GO:0002270)
Mus musculus, miEAA, GO Annotations indirect mature

microRNAs (6):
mmu-miR-292a-5p, mmu-miR-216b-5p, mmu-miR-290a-5p, mmu-miR-212-3p, mmu-miR-142a-3p, mmu-miR-216a-5p
